# Cancer stem cell, Undefined, Gastric Cancer

Organism: Mus musculus
Source: CellMarker 2.0
Tissue: Undefined
Condition: Gastric Cancer

Marker genes (1):
- Cd44 (CD44 antigen): review (PMID 23540661)

Papers: Strategies for isolating and enriching cancer stem cells: well begun is half done. Stem cells and development 2013 (PMID 23540661)
